very long-chain fatty acid-CoA ligase activity
Bos taurus, Gene Ontology annotations

Catalysis of the reaction: a very long-chain fatty acid + ATP + CoA = a very long-chain fatty acyl-CoA + AMP + diphosphate. A very long-chain fatty acid has an aliphatic tail containing more than 22 carbons.

Identifier: GO:0031957
Synonyms: very-long-chain fatty acid-CoA ligase activity; very-long-chain-fatty-acid-CoA ligase activity
Parent terms: is a fatty acid-CoA ligase activity
Aspect: molecular function
Evidence codes: IEA electronic annotation

Genes annotated directly: enables, IEA (5):
SLC27A1, SLC27A2, SLC27A3, ACSF3, SLC27A6
